# pyrimidine deoxyribonucleoside triphosphate catabolic process

Organism: Saccharomyces cerevisiae S288C
Source: Gene Ontology annotations
Aspect: biological process
Evidence codes: IDA direct assay; IMP mutant phenotype

The chemical reactions and pathways resulting in the breakdown of pyrimidine deoxyribonucleoside triphosphate, a compound consisting of a pyrimidine base linked to a deoxyribose sugar esterified with triphosphate on the sugar.

Genes annotated directly (2):
- DUT1 (bifunctional dITP/dUTP diphosphatase): involved in, IMP PMID:8223452
- HAM1 (nucleoside triphosphate pyrophosphohydrolase HAM1): involved in, IDA PMID:17899088; IMP PMID:17899088; IDA PMID:22531138

Identifier: GO:0009213
Synonyms: pyrimidine deoxyribonucleoside triphosphate breakdown; pyrimidine deoxyribonucleoside triphosphate catabolism; pyrimidine deoxyribonucleoside triphosphate degradation
Parent terms: is a pyrimidine nucleoside triphosphate catabolic process; is a pyrimidine deoxyribonucleoside triphosphate metabolic process
Child terms with annotated genes: dUTP catabolic process (1)
